Organism: Mus musculus
Source: TFLink, small-scale evidence

Targets (6):
- Tgfbr2 (transforming growth factor, beta receptor II): inferred by curator [TRRUST]; PMID 29087512, 22028617
- Krt19 (keratin 19): inferred by curator [TRRUST]; PMID 29087512, 20808819
- Cdkn2b (cyclin dependent kinase inhibitor 2B): inferred by curator [TRRUST]; PMID 29087512, 21746878
- Cdh1 (cadherin 1): inferred by curator [TRRUST]; PMID 29087512, 21746878
- Pax6 (paired box 6): inferred by curator [TRRUST]; PMID 12183364, 29087512
- Egr2 (early growth response 2): inferred by curator [TRRUST]; PMID 29087512, 18787068

Transcription factor: Meis2 (Meis homeobox 2)
